GO term: positive regulation of diacylglycerol biosynthetic process
Species: Bos taurus
Database: Gene Ontology annotations
Description: Any process that activates or increases the frequency, rate or extent of diacylglycerol biosynthetic process.
Identifier: GO:1900482
Synonyms: activation of diacylglycerol anabolism; activation of diacylglycerol biosynthesis; activation of diacylglycerol formation; activation of diacylglycerol synthesis; positive regulation of diacylglycerol anabolism; positive regulation of diacylglycerol biosynthesis
Parent terms: is a positive regulation of lipid biosynthetic process; is a regulation of diacylglycerol biosynthetic process
Regulates: positively regulates diacylglycerol biosynthetic process
Aspect: biological process
Evidence codes: IDA direct assay

Genes annotated directly (1):
- GH1 (growth hormone 1): involved in, IDA (occurs in mammary gland; happens during lactation) PMID:2731415
